# Carpenter syndrome

Organism: Mus musculus
Source: Alliance of Genome Resources disease annotations
Evidence codes: IEA electronic annotation; TAS traceable author statement

An acrocephalosyndactylia characterized by craniosynostosis, acrocephaly, obesity, syndactyly and polydactyly.

Associated genes (1):
- Megf8 (multiple EGF-like-domains 8): implicated, TAS (Megf8<b2b288Clo>); TAS (Megf8<b2b1702.2Clo>) | implicated via orthology, IEA based on megf8 (Dre)

Further genes annotated to more specific terms (1):
- Rab23 (RAB23, member RAS oncogene family)

Identifier: DOID:0060234
Synonyms: ACPS 2; ACPS II; acrocephalopolysyndactyly type 2; acrocephalopolysyndactyly type II
Parent terms: is a acrocephalosyndactylia; is a syndrome
Child terms with annotated genes: Carpenter syndrome 1 (1); Carpenter syndrome 2 (1)
